ISX
Homo sapiens, Harmonizome dataset JASPAR Predicted Human Transcription Factor Targets 2025

intestine-specific homeobox. Homeobox genes encode DNA-binding proteins, many of which are thought to be involved in early embryonic development. Homeobox genes encode a DNA-binding domain of 60 to 63 amino acids referred to as the homeodomain. This gene is a member of the RAXLX homeobox gene family. [provided by RefSeq, Jul 2008] (NCBI Entrez Gene Database, 91464)

Link: https://ncbi.nlm.nih.gov/gene/91464
Set type: transcription factor
Association: target gene-transcription factor associations predicted using known transcription factor binding site motifs
Measurement: association by computational motif search

Genes (2500):
AKAP17A, H4C15, H3C7, CST8, MSR1, OPN1MW3, PRR23D2, OR8H2, SLC38A1, ZRANB1, DLC1, GYPE, ITGA10, PP2D1, TAAR8, TUSC3, CD163, CD200R1, GPR21, YY2, HTR3E, OR4K17, EVI5, OR4C6, SLC5A12,
BUB1B-PAK6, FCRLB, OR9K2, SLC13A1, POSTN, MMP12, OR8H3, CREB5, PCDHB14, ABCA10, OR6C6, PCDHGA9, OMD, OR8G1, CLRN3, PFDN4, TMEM212, API5, ZFAND2B, OR2L5, GMNC, OR8U1, MEF2C, TSPAN19, LRRIQ1,
FABP9, DUSP28, PSMA7, KLB, PTPRQ, LURAP1L, OR5T3, FABP2, OR52N4, PRPSAP2, OR5D16, TRIM49D2, OR2G6, CTR9, CFI, TMPRSS11B, SNX2, ARTN, CCDC172, ZNF620, RGS18, ZNF619, ASMT, IBSP, NLRP4,
SPMIP7, LRRC37A3, UBE2E3, DOT1L, COPS2, PDK4, ETFRF1, SLC25A46, UBA3, OR4K14, ZNF117, ERV3-1, IGSF5, TRIP4, PCLAF, MRPL48, DDI2, KIF2B, RBM33-DT, PDE8B, RGS1, IFNE, TAX1BP1, KIAA0408, ADH7,
EIF4EBP2, RNASE9, DNM3, OR7C2, CLDN12, OR4L1, ASB4, OR5L2, ASB14, SMARCAD1, SLCO1B3, SPTA1, OR4K2, CYLC2, GPRC6A, OR2M3, IQCJ, PLN, OR8J3, GPHRA, EPYC, WFDC11, PCDHA6, AFF1, HEPACAM2,
GNAO1, CRB1, OR6C3, DCAF8L2, OR4S2, ZC3HAV1, FASLG, PRR27, CSN1S1, DEFB112, OR2L2, KLRC2, HEPH, IL5, PTHLH, OR5D18, TMEM209, RNLS, TMED7-TICAM2, VWA2, OR5AL1, AICDA, SUCNR1, DYDC2, PCYOX1,
MARCHF2, FUT5, TM4SF20, H2BC4, TRIM48, TMEM17, OR4Q3, SPATA7, PCDHA3, ODAM, AKR1C1, OR2A25, KLRF1, TENT2, AGFG2, GPR141, FGF12, DNAI7, FAABTP, ASB11, ENTHD1, TRAFD1, OR52A1, CYP7A1, OR4N2,
RFPL4AL1, RFPL4A, PMF1-BGLAP, NIPSNAP3A, LIPI, GOLGA8N, SPRYD4, ETNK1, OR10K1, NDEL1, CPA5, FNDC7, HECA, TRIM64, KLHL41, OR10AG1, OR2L13, TAS2R10, CUBN, PITRM1, TSPAN6, SPATA9, LRRC69, LRRC70, TMPRSS11F,
ICE1, SCYL2, MIPEP, GSTA5, SULT1E1, GFRA1, CAPN7, FYCO1, COL14A1, IGSF6, OR2L3, GLRX2, FUNDC2, ADAM20, XPOT, DSCAM, PMEL, IMMP1L, PM20D2, RRH, GLMN, SLCO1B1, OR4K5, PGC, OR13G1,
COBLL1, SOSTDC1, PSKH2, S1PR1, IL9, TFEC, PLCL2, WDR41, SCN3A, TMEM156, PM20D1, CRYGS, HTR3B, OR5M3, STRIT1, TECTB, OR5K3, CMC2, OR10G8, OR4Q2, SPDYE8, GALNTL6, LHX8, COL28A1, CDC42SE2,
CXCL8, RXFP2, PCDHB12, MLPH, MALRD1, NOX3, DCBLD1, CSNK2A2IP, FIBIN, RAP1B, DTNA, NECTIN3, SLC18A1, CCDC7, KRTAP21-2, OR2T12, OR13A1, PIK3C2G, OR10G4, DEFB105A, DYNC2H1, CEPT1, TMPRSS11A, SNX24, ABCA9,
CYLC1, DMAC1, SCHIP1, ZNF784, SPATA6L, MYRFL, OR1L4, PCDHGA10, ROS1, PCDHA11, SUPT20HL1, PXDNL, CTSV, ZNF417, OR5AS1, DTD1, RBM14-RBM4, TRAK2, SHOC2, DGKB, ARHGEF18, EPC1, DACT1, GYPB, MOCS2,
PRAMEF26, NYAP2, TLR1, TLR6, MRPS30, CTLA4, OR4C11, PRDM9, TMEM39B, GNAT3, OR6F1, EBAG9, CCNB1IP1, OR5P3, SNCAIP, RIC8B, HSFY1, ZBTB33, CWC27, SCML4, TARP, IDS, BPNT1, OR5T2, SLC15A5,
ZMPSTE24, ELMOD1, HYAL4, CPNE2, TRAPPC3L, WDR76, MFAP1, RRAGB, ABCB1, CCDC152, GMNN, GABRA1, KRT24, DTHD1, OR10K2, ANKUB1, ZBBX, OCLN, CATSPERB, UBN2, SRI, CHGA, OR1Q1, DDX60L, ZNF681,
GNL3, DLX1, IL15, TRPM8, GPA33, GRIA1, DUXB, GJA8, SLC9A4, NPVF, FMO4, DEFB130A, FAM240A, SSU72L6, LRRN3, GJE1, MSRB3, CR2, CNTNAP2, CD200R1L, CRYAB, VPS72, L3MBTL1, PCDHA10, ZNF536,
PRKG2, ALG13, CEACAM21, ARHGEF26, CXXC4, MYH15, ZNF585A, TRPC1, ACY1, PCDHGA7, HESX1, DEFB114, OR5I1, CENPF, GYS2, OR8I2, EYS, CCNG1, LEKR1, MYPN, SPRY1, DEFB119, NME9, CTAGE8, LRRC19,
UGT3A1, AGR3, HTR4, ANGPTL3, OR5AR1, OR10A3, KRTAP22-2, CSGALNACT2, RSPH4A, SELENOI, IL36RN, VLDLR, NAPG, PSMC2, COL5A2, TOX4, STX19, DLGAP5, EHHADH, AGXT, EVI2B, EMB, TSLIG3B, COPS3, MAB21L2,
GABRG1, OR8K1, SUCO, CENPW, DPYD, CORT, CABLES1, OR11H7, ALG10B, OPN3, ZNF444, FAM240B, OR4M2B, OR2M2, ABCB5, RNF125, PCDHGB7, CLCA4, BCAS4, CLEC2D, DSPP, OR4P4, OR10A7, TNKS, CFHR3,
PCDHB15, NUBP2, OOSP1, OSTN, IGSF23, SMIM30, OR5T1, MANBAL, A1CF, SLC26A3, ELP4, KLHL15, PTPN22, POLR3B, CYSLTR1, DAPK1, APOH, PLGLB1, SLITRK6, TUBD1, ANKRD30B, LCOR, OR1A2, PPP1R9B, KLRK1,
TMPRSS11E, ITFG1, LACTB2, ANO5, RADX, H2AC11, SLC35F4, XIRP2, EBLN2, OR2T10, OR8H1, OR51F1, CD83, ADAM28, SPINT4, FAM110A, PPARG, OR4N5, OR8D1, CCR2, OR6C68, MGAT4C, OR56B2, OR52J3, FKTN,
ASB15, ATXN7L3B, OR4C45, ZNF596, OR10Z1, CEP290, PTPRC, SOCS4, SPRR2E, YAP1, RTL8C, SLCO1B3-SLCO1B7, SCPPPQ1, SBDS, MANEA, DIRAS3, OR6C65, NXPE1, ANXA10, ZNF728, DEFB126, SLC16A7, OR2A14, IQCF1, CPA4,
CCR8, CPAMD8, CEP128, BMX, CARD8, KCTD4, B3GNT5, GLRA2, CTNNB1, CSTL1, FPR1, B3GLCT, OPRPN, CPHXL, TRIM51, DPH2, NACA, GAR1, TRIM24, SULT1C4, CSTF3, NLRP11, PRAMEF6, SPINK13, OR1L8,
GPR52, SACK1B, SERTAD4, UTP20, LRIT3, ARHGEF33, VN1R5, PCNX4, ZNF595, TEKT3, PCDHGA5, OR5D14, KRTAP19-8, ACBD7, ELMOD2, TSHR, CASP8, CARD18, AGTR2, LIX1, AP1AR, EIF2S3B, ARL14EP, CLVS2, PCDHA9,
AASDHPPT, OR4F15, SAMSN1, OTP, PLCL1, PROSER2, OR56B4, ABCA6, TCEAL4, NUDT15, SPINK6, FFAR2, ZNF280A, VN1R1, ZPBP, GPC6, EFCAB5, SPIRE2, MORC1, FAM47B, PAFAH1B1, MSANTD3-TMEFF1, SPNS1, PNKD, OR5K4,
BBS12, AMY2B, GLIPR1L1, VDAC3, YJU2B, EPB41L1, OR6C74, OR6C76, ZNG1B, BRIP1, DNAJC12, OR5J2, MARS2, ANTXR2, PSKH1, CLDN34, OR4C16, NTMT2, PNLIP, TTC12, SNX31, TARS2, NSUN7, ZNF486, SENP8,
SCG2, ZNF90, RNF212B, SPTAN1, IGIP, CDRT4, MROH9, RASGRP3, SLC22A9, SLC23A1, OAS1, COG3, COPS5, MSANTD3, CACNG8, OR4F17, RIPOR1, C6orf89, OR6Y1, ZMAT4, FAM47E-STBD1, TMEM225B, HLA-DQB2, ZNF519, SALL4,
RASSF6, OR8S1, TBL1X, MTR, NKAPD1, INVS, MAGOHB, TVP23C-CDRT4, ITGAV, STARD3NL, OR14J1, NDNF, MPV17L, TRIM22, FRMPD4, VANGL2, GOLGA1, PEX7, CLEC17A, TRPA1, GOLGA8T, GOLGA8H, GOLGA8J, MS4A1, OR5L1,
NDUFA8, NBPF19, CDKL4, FKBP14, ACSS3, HLA-DMB, TRIM6-TRIM34, DEFB107B, CERKL, HDAC1, OR1B1, BPIFC, MACC1, CDC73, ERMP1, HMSD, DMAP1, SNRPN, OR5H6, IDO2, GZMH, OPN5, AP5M1, TMEM126A, MYH1,
MYH4, EIF4H, BRD3OS, SUGCT, FAM204A, DCD, NFATC4, PCDHGA3, ERMN, DEFB110, AGBL5, GRWD1, HTN3, STRADB, RNASEL, NUDCD1, ZNF664, TMEM176B, COL4A6, COL4A5, TAS2R9, KRTAP2-2, PSMB1, HFE, DCN,
PAGE5, EED, PFKM, RBMXL2, OR9Q2, ZNF670, ZFP69, ZNF292, SAYSD1, THEMIS, RNF133, CMTR1, TM4SF4, UGT1A5, FCGR1A, BCAP29, OR2J1, BAZ1A, MRPL58, TRIM51G, SRD5A3, LGALS9C, INSL5, PAG1, ANKRD44,
SLC16A9, CD1E, DYRK1A, LRRTM3, RB1CC1, IL38, SLC2A2, KCTD6, NUDT19, CYTIP, ZCCHC8, OR6N1, TDRKH, CHURC1-FNTB, RTTN, FCER1A, MGA, RRM2, SMR3A, KRT222, SPATA31E1, THADA, PALMD, MPZL3, ACSM4,
FLG2, BCAS2, IL34, EI24, CD101, SMTN, OTOL1, SGCG, FAM216A, MRO, MAGED2, SERF1A, SERF1B, GIMAP2, HECTD2, ADAD1, ASPN, FOLR2, OR4K1, BLK, GLYAT, TPBG, CD163L1, FGL1, TRIM13,
TRPS1, KLRC1, CCDC116, FIGN, ATP12A, SIN3A, CXCL11, DMXL1, CASP10, NPIPB11, PBRM1, OR2D3, POU2F1, TOR1AIP1, VSIG2, MRNIP, ASDURF, DEFB130B, SPATA13, ILDR2, TDRD15, ATP6V0A1, ZNF677, MAEL, SLITRK1,
THEM4, IFNG, CTIF, FBN2, GTPBP1, ARHGAP11B, PDE7B, SLC35G1, FAM24A, CFHR4, CLEC3B, BEST3, MS4A3, PAPOLG, HRNR, H4C7, GSTA1, GSTA2, PAMR1, MC2R, LDHD, GRAMD2B, SORBS3, SLC25A38, ZIM3,
PDHX, PRKDC, OXSM, ZNF789, CCDC54, TYRO3, SEC11C, UFM1, ZNF212, FUT9, ZNF737, SLC38A11, PCDHGA12, CNDP2, TDO2, OR2B11, THSD1, SGK3, PBOV1, HNRNPA1L2, FETUB, OR6M1, OSBPL9, OR5K2, PDCD2L,
ENAM, RBBP6, COL4A2, IL12RB2, CCDC81, OR6C2, SLAMF7, SLC11A2, CTNNBL1, TNPO1, CFC1, GCG, PROC, VDAC2, ANO3, PKD2L2, TMLHE, MYH8, A4GNT, YPEL2, C3AR1, HAO1, PHF24, FLACC1, WASH8P,
SIDT1, DMRTB1, CTSS, RPTN, SMIM19, RIPPLY2, DCTN6, VWA8, MAT2B, TCEANC, ALAS2, APPL1, PUS3, AGPAT4, CEP41, RNASE3, RNASE2, SNTG1, TMC1, CRY2, ARSF, DRAM2, PCDHB3, TIPARP, MEP1A,
SLC22A10, OR4N4, PRRG4, OR4F6, PRKCH, ZCCHC13, UTS2, OR52E1, SLC48A1, USP43, TMPRSS3, OR2T8, GORAB, SLF1, OR4N4C, STS, SEC23B, IL31RA, MRPL9, DEPTOR, KIFAP3, IGBP1, KRTAP19-4, ATP6V0A4, BPIFA1,
KCNJ13, RERGL, MAVS, SETD1B, KRTAP4-4, SLC22A7, ITIH2, TAS2R13, TRPC6, OR10C1, DDIAS, OR5M1, TCP11X2, OR8B12, NBPF4, CHRFAM7A, SZT2, PPIP5K2, MED8, HIGD1B, ZNF518A, OR2B2, GIN1, TLR8, PCBP2,
MAGEB17, PPP1R36, CXCL13, CFH, FBXO16, CDADC1, HLA-A, HMBS, FANCG, PLEKHF2, TRAPPC8, EPGN, IL13, ATAD1, RNASE12, SLC7A9, PRAMEF11, CTAGE15, ZNF546, ZBTB35, KCNK2, PCED1B, MRPL47, SLC40A1, CLK4,
MGST1, DEFB113, TSACC, PIN4, LIMK1, SCAP, CHD7, MPZ, OR51L1, CA13, HAUS6, FANCD2, XKR9, LMO7, PPP1R10, NCF1, PCDHB4, OR4K15, ADAM32, OR52H1, UPK3B, LDHA, GJA9, FAR1, OR11A1,
TEK, ZNF687, ARL14EPL, HTR3A, IMPG2, ZNF608, GPR32, DPY19L4, HAO2, NBDY, MRE11, GARS1, PHOX2B, ZNF112, PDK2, GOLGA8B, OR2T33, WIF1, KDM2B, PCDHGA1, IL20RB, CMC4, FAM174B, TAF2, KMO,
GEMIN2, KCTD3, TNMD, ZNF93, EYA4, PCDHGA11, SDC2, JCHAIN, CCDC38, TNIP3, GABRA2, MEF2B, DET1, IL17RD, CRISP3, TNFSF15, YOD1, PPARD, RFK, BTN3A2, OR6C70, LDHB, MICAL1, ACOT1, PCDHA4,
CCR6, OR51B2, SP140, UBLCP1, SLC9A9, SEMA3A, OR2L8, RFXANK, CCDC66, TRIM39, GBP2, CEP162, CD2AP, SLC7A13, MTRES1, PLAAT2, BORCS8-MEF2B, VPS13A, IQCJ-SCHIP1, INPP4A, SERPINI2, OR4K13, UGT2B10, NOX1, TRDMT1,
SMC4, MYL1, GLIS3, VPS26A, OR13C5, NME4, ANKEF1, LRRD1, MYH10, BICRAL, SLC25A31, OR4D1, POC5, AGAP4, RNF128, DDHD2, ANKFN1, NXNL2, LMNB1, CLPSL2, APOL3, LRRC31, ZFP30, KRTAP4-2, HFM1,
FAM110B, CRIPT, RGPD1, OR2J3, TMEM191B, TGIF2LX, PTX3, MAGEB16, PPP3R1, SUCLA2, GRXCR1, SPDYE18, CLDN10, IARS1, PYDC5, VEGFD, GPR149, PLA1A, CUZD1, PCDHGA6, HSD17B3, TFAM, BNIP3L, WFDC13, ZNF766,
NMS, RASSF8, ZNF43, NPM1, USP20, CUL4B, MIER3, GTF2IRD2B, PLAUR, MECP2, CCDC18, TRIM60, RSPH14, GDF5, OTOR, KDM1A, SPATA18, EPHA3, FGB, ABHD5, LPL, ZNF614, BAAT, PIBF1, ZNF14,
FAM153A, RUNX2, ST3GAL6, DNAL1, EDARADD, TIA1, FDXACB1, NTS, GASK1B, TEX46, F13B, TUBAL3, CFAP91, OR2K2, MKRN2OS, EXOSC10, CDPF1, NUP155, FUZ, GLT6D1, RPP14, ZNF66, KCNH7, LYZL1, PIAS2,
LPA, TPH2, PBDC1, PPP1R7, TSFM, MOGAT1, PPP2R3B, TMEM71, RPUSD3, SPRR1A, MITD1, OR2W3, VAMP7, FABP4, HADHB, RUNDC3B, SERPINE3, SLC35G6, RPL11, MYH14, MRPL30, RDH8, COL3A1, RBL2, PRRC2A,
ST6GALNAC5, FZR1, HTD2, PALS2, GALNTL5, NEIL1, LRRC17, SLCO1A2, PKIG, ARG2, RAD51B, AS3MT, OR51F2, HLA-E, PLA2G1B, PRDX1, MMRN1, ZC2HC1B, SCIN, BFSP1, CRYGA, PLK4, MYCT1, OR5K1, CTHRC1,
SPINK5, OR5B12, NELL2, KLRC3, SWT1, SACS, AKR1E2, CFTR, DSTN, ZMYM4, ZNF221, DNAAF4, CCDC200, OOSP4B, LRTM3, TPD52L3, C8A, TRMU, SMR3B, S100Z, RNF220, RFC3, OR51Q1, ATP6V0D2, ZNF821,
SLCO1C1, AP3S2, NPL, CPSF4, RPL14, BRSK1, SELENOP, RTL9, PLPPR2, FERRY3, FGG, NXF3, ANK2, OR2B3, OR6N2, CDH19, CT83, ZFHX4, FANCC, CHCHD2, SCO1, TAAR9, UNCX, OR9I1, LPAR4,
OR2AP1, CLPSL1, MFN1, GNG11, PCGF6, METTL2B, IFNAR1, MAPRE2, NKAPL, APOOL, ZNF124, SAMD9L, FOXC2, GRID2, CDC42EP3, SMU1, GLRB, ERCC1, POLR3F, RPL4, LYG2, ACAD10, WFDC10A, IQCB1, LUZP2,
REPIN1, SPINK14, GUCY2D, DUSP12, CASP1, KRT23, UGT1A3, LYRM7, GPR87, NEBL, MTFP1, TUT7, ETFBKMT, CMKLR2, FTCDNL1, FOXN3, LSM6, DBR1, POLN, APBB2, JAK2, GLRX5, PIH1D2, EFCAB3, ZNF708,
FBXO38, PRSS56, SLC24A4, GEMIN8, OR10G3, ZFP37, RAVER2, PLXNA4, OVCH2, CHD1L, HAUS3, CA1, HSD3B2, PCDHB6, CD40LG, HINT3, RBBP5, MTMR9, SYK, SEMA4B, SEPTIN14, RARS1, WDCP, ITPRID1, CADPS2,
TSPAN13, IFI35, ZNF674, BDNF, WASF2, PRPS1L1, GLIPR1L2, TMEM165, SMPD2, OR4A47, ASXL3, HLA-B, SLC38A9, CHIC1, FANCL, PPIG, BROX, C8B, BMPER, RMDN2, DENND1C, ALMS1, MUC15, CDKN3, XRRA1,
GABRR2, PCMT1, FATE1, EHF, ZNF2, GLYATL3, NANS, GULP1, CLEC7A, PRKG1, PMEPA1, PLGLB2, PPFIBP1, FSTL5, NFAT5, MED23, UQCRH, GABRG2, TTC36, OR10G7, PPP1R12B, IL33, SERPINC1, POLM, POLR1B,
DHRS9, NMUR2, CLCN5, MPG, FAM216B, DDX27, GNAS, GIMD1, TPX2, ICOS, SEC24C, ELK4, COX15, FGFR4, BRINP2, OR13D1, TMEM63B, CYLD, CCZ1B, TBR1, CACNA1D, AMTN, SCARB1, PCDHGB3, TTC39C,
DHDH, OR51A7, IL22RA2, CUTC, ATP11C, LCE1F, ENPP3, TMPRSS11D, MBNL1, MS4A6E, NEO1, TAS2R39, CLTC, LIPK, PCDHA5, PTP4A1, S100G, KRTAP6-2, TMEM178A, HIVEP2, NPIPB6, ZNF705A, OR51M1, MCM3AP, ABCC10,
RBL1, SPCS2, CLDN14, AK5, GPX8, SULT1B1, MIX23, PRXL2A, SGF29, MINDY2, GALNT17, CFAP73, SSU72L5, OR5D3, GOLGA8Q, CASQ1, NAT9, CHMP6, FUT2, GFRAL, GFM2, CDCA7, NSA2, APBB1IP, ITM2B,
ZBTB8A, SAP30BP, TSPAN33, CELA2B, IPO5, SLITRK5, SULT1C3, AGPAT5, OR2AE1, NEUROD6, DHRS2, TCEAL2, ZNF879, CPLX4, ADH6, ERC2, OR5V1, RFTN2, ZNF235, OR5F1, UQCRHL, KCNJ2, CRISP2, MS4A4E, PDE6H,
EDA, RALGPS2, ARID2, ING4, FBXW10, RECQL5, PCDHGC4, PYROXD1, TRIM49C, ZSCAN30, RPS8, SELENOK, H3-3A, GARIN4, SPATA31F1, DORIP1, KRTAP2-3, PTPMT1, MACROD2, SYT1, SKA3, IL26, SERPINB8, ERVV-1, KLHL10,
ALDH1B1, COX7A2L, ROCK2, SMIM18, HSD17B2, SSR3, PAGE2, ARL2BP, HOOK3, PRAMEF12, ZMIZ2, OR10R2, CXCR2, OR9A2, RPGRIP1L, PREX2, SUPT20H, NPAT, PCDHGB5, PCDHGB4, NEK4, KRTAP21-3, HTR2A, TM9SF4, KPNA2,
ZKSCAN1, NOP56, USP30, KIAA0825, ARGFX, PSMA4, TMPRSS15, CHP2, XPR1, MEST, SS18L2, ZNF396, JAM3, GALNT3, NEUROD1, MRGPRX3, ACADM, KRTAP13-4, G6PC2, KRTAP4-9, BSPRY, MPP2, LPGAT1, BMP4, TAS2R16,
TRIM42, TRDN, AOX1, DIMT1, PRODH, ZNF554, NDUFA9, SDCBP, OR2W1, MYOM2, FCRL5, SNX1, SNX7, DLAT, TUBB6, GJA10, NME5, ATG10, FDX1, TMEM244, PRODH2, UGT1A4, ZEB2, AIG1, SEZ6,
OR8A1, SLC26A2, ST13, LY86, IPO11, LRGUK, AKAP3, TAS2R7, ANGPT2, GDA, NT5C3A, DNASE2B, STXBP3, KRTAP23-1, RABEPK, ZNF770, OR6K3, OR6K6, RARS2, TMEM41A, ORC3, POP5, CNGA3, MRPS35, MFSD1,
SERPINA7, SHROOM3, OR2T6, BMP10, UFL1, TRPC7, STATH, BORCS7, CIAO2A, PPP4R3C, CCDC196, TMEM272, CENPVL1, H3C13, ZNF892, LRIF1, MGP, PI3, LRRK2, CAPZA2, P2RY12, HMHB1, OAZ3, SCFD1, BTNL2,
CTNNA3, MANSC1, TFAP2D, SCGB2A2, FER, OR10G9, WNT5B, ABRACL, DNAH11, CLCN3, HYDIN, DPPA4, TRIM43, B3GALT5, FMN2, NNT, ATG12, EPC2, WDTC1, CASP4, KITLG, IMMT, DEFB103B, PIGB, CPED1,
RTCA, PCDHB13, PRRG2, ENY2, MYOT, KRTAP15-1, OR10X1, SF3B5, OR9G9, HOXC12, ARID1B, MACROH2A1, GET1, NUDT4B, ALKAL2, GUCA1ANB-GUCA1A, GSDMB, INSL4, AZIN1, RMND1, PHF3, ZC3HC1, CDY1, SMAD5, CAV1,
UGT3A2, SMNDC1, EXOSC2, CCDC28A, DNAJB6, PRCP, TMEM52B, SRPRB, FGF7, RPL38, ZNF718, TCHHL1, OR2J2, CCDC141, MRPL50, DDX42, ADO, RHOF, CDY2A, ACR, PTPRM, APOBEC1, PLCB1, BPHL, SLC35A3,
PELI2, TMPRSS4, FLAD1, COQ8B, OOSP4A, OR9H1, DCPH1, ITGA1, TRIML2, LEUTX, SFRP4, PELO, MARVELD2, RPL37, DGKH, GRPR, PGBD2, PRL, GPR137B, OR2A42, COQ10B, GZMK, CEP164, LDB2, PHB1,
CHMP7, CCDC175, SERPINB3, SPATA19, NYX, CFAP126, RAB27B, LRAT, AEN, CSDC2, HOXA6, GPR65, PLAC1, INPP1, GLB1L3, ARL9, TAAR6, CHRNA9, CRISPLD1, SSB, DNPEP, CCDC179, LMOD3, PCDHGA4, KCTD20,
AAR2, ZNF621, POU1F1, PRAMEF10, NOX4, STAMBPL1, DYNC2LI1, ABT1, KLRB1, TNXB, CORO7-PAM16, MGME1, SMAD1, PNN, CNPY4, DNAJB13, KRTAP5-10, SEMG1, HVCN1, RPA4, PCDHGB2, DTWD2, PLA2G4A, TMEM150B, ZKSCAN3,
TAF6, OR4D10, OR4D11, ECM2, ANKRD36, ALOX15B, EXOSC3, GLTPD2, CHRM5, AKR1A1, DAZAP2, RCC1, C4BPB, GSTO1, LARP1B, OR5AC2, DNAJB1, ANXA1, LANCL1, OR4M1, HOXD11, AMPD2, CD37, ZNF483, ZNF484,
IDNK, OSBPL10, KRTAP4-8, ZNF160, HACD3, NDUFB5, ANKRD49, SLC10A7, CYP4A22, SPAG1, P4HTM, ADCYAP1, ZC4H2, RAD52, STK31, IFT80, MYO16, RASSF3, SLC43A3, OR51T1, MUC20, NPIPA5, SPDYE11, OR52B4, MROH2B,
KNSTRN, LY6G6F, KRTAP4-11, SLC26A11, FAM221A, ARHGEF10, SEPSECS, UFC1, MRPL54, KRT28, NCF2, OR2B6, SCOC, DIS3L, TSG101, THAP5, PPP1R9A, DEFB103A, TMEM144, PIGL, GMEB2, IFT22, SNX21, PYDC2, LCA5,
VIM, ESM1, PIK3CG, KRTAP22-1, DTX4, DTX2, NUP205, ZFP2, RGS21, PNPLA8, NPIPB7, SLC22A8, HADH, MRPS33, F8, VSIG1, MYL10, COMMD4, SPRR2A, DPP6, TNNC2, CXCL10, PLEKHA2, RIPK4, CRYBG1,
SNU13, CYRIA, REXO5, TCIM, PLAAT1, GARIN1A, IHO1, H2AC7, OR52P1, SPDYE12, NPIPB12, NICOL1, TMT1A, MBD3L2B, SSU72L2, SPMAP1, CT47C1, KRABD5, SRBD1, GSDMC, GCNT3, RAB33B, ZNF304, OR2T35, ZNF410,
TMEM252, KRTAP3-1, IFT43, ANKDD1B, PDHA2, RFPL4B, LSM8, CKMT1A, CKMT1B, RPAIN, GNE, AGAP3, ARL13A, MAPKAPK2, FBXO40, KIAA1210, MRPL19, DDX25, CCL15, OR52K1, TRIM58, SNURF, CPA2, SPO11, KLF5,
NOX5, KIF7, CLRN1, VNN1, KLHL5, GPR15, PLXNC1, SLC14A2, RBMXL3, KRTAP19-5, OLR1, PHC1, IL13RA2, DYTN, GBA3, BOLL, ACLY, TRIM23, DNAJC24, DNAJC21, ARHGEF9, PARL, ADGRF4, GLRX, CYP4Z1,
NCAPG, ANKRD1, ST18, SMG8, SH3YL1, OR14A2, LOXL1, OR10T2, MYRIP, KAT2B, OR4E1, TMEM222, SNAI2, KCNU1, GORASP2, LGALS3, MID1IP1, TTC8, MMP26, LBX1, SEC24A, STX7, PFDN2, OR4C15, INIP,
OR1L1, ATF6, ALDH16A1, OR12D2, GIMAP4, UCN3, CACNA1C, DCDC1, DUSP11, IL5RA, IPCEF1, PCDHB8, NDST4, SLMAP, MAGEA8, ACTG2, MAGEB10, LCE1C, NOTO, MBNL2, FSIP2, P2RY1, NSMCE1, MALSU1, MOSPD3,
OR5H1, RAB43, POMC, PTPRU, IFIT5, ACMSD, DSG1, LRP12, TIPE3, CNOT2, CCDC126, PPM1E, GTF2E1, COX8C, GPSM2, MYC, FRMD4A, TMPRSS2, RGMB, JADE3, OTUD3, TNNC1, YIPF4, RALGAPB, MEAK7,
H2AC25, MINDY4B, SERTM2, NHERF4, ARHGAP11A-SCG5, OR52N5, WDR17, CLEC4A, CHCHD5, STIM1, AARD, WDR3, KRTAP19-3, SLC19A1, ADAMTS19, METTL21C, DCLRE1B, TCAF1, CRLS1, BTK, ENPEP, SEMA6D, PDE6C, BCL2L2-PABPN1, CD2,
PLEKHG7, RPL36A, TMEM179, ZNF445, RANGRF, ACYP1, COMMD5, GCNA, LOC101928965, SLC60A2, UPK1B, OR1S1, TRIML1, IL18RAP, PLAC8L1, GRID2IP, MMAB, SLC38A3, SREK1, OR4D6, HNRNPA3, CHST12, RRM1, ZC3H12D, ITGB5,
SAMD9, PCDHA13, RMDN1, CNGB3, CAPZA1, OR2F1, RPS23, TRIM50, CLEC4G, MTIF2, ADAMDEC1, CNKSR2, RB1, KLHL7, SERPINB11, EFCAB9, SYNM, ZNF3, ALPK3, TFAP2B, FEZF1, MIA3, SPATS2L, ZNF676, ACSM5,
FAM47C, FZD9, LPAR6, PLOD1, ARMCX5, UBB, VCAM1, OR5AK2, APOL6, EIF3CL, GPRC5C, GNB2, KRTAP9-3, GPR171, DCAF15, NLRP5, MAP4K4, EFR3A, CYP4B1, DZIP3, ST8SIA5, NCK2, BRPF3, UGCG, GAP43,
PTCHD4, NRXN1, PLEKHM2, RNF6, MLNR, PKN1, TDRD3, PLSCR4, HAS2, ROBO2, UNC45A, TRIM74, GPR22, MFAP5, C1GALT1C1, ASB12, XCL2, NOL6, DDR1, LARS2, SPICE1, THRAP3, MCM4, SGPP2, LIX1L,
TGIF2LY, PCDHB7, TMTC3, CPNE3, PRMT1, MTDH, RAB9B, RBM11, ZNF18, ZACN, PSMA6, SRR, ZNF99, COL10A1, LRFN3, GAPVD1, TNFSF13B, AXDND1, UGT2A3, UGT2A2, OR51B6, ARHGAP5, PRKCI, SETDB2, CABYR,
SAA4, GPR82, SLC35A1, CLVS1, ATP6V1G2, SPATA21, LYPLAL1, SLC25A4, USP40, LMNTD1, OR9G4, OR2T5, FKBP6, NFIA, MACROH2A2, SMIM40, H2BC5, PLAAT4, TLCD3B, NOPCHAP1, TRMT9B, TAFA4, POU2AF2, PRRT1B, CIMIP4,
PGCKA1, NSRP1, PRKAR2A, PHACTR1, ERGIC2, PDE11A, ABI2, PPFIA4, MOB4, PGR, OSGEPL1, ZYG11B, FSHB, TTC14, SERPINA9, HTN1, KDM4D, ADNP2, PRAMEF14, ARL4A, MT2A, COPS7A, ATP2C1, PLSCR2, LRRC41,
POLDIP3, DUSP21, TIGIT, MRPL44, KPNA7, DEFB116, GPAM, BAG2, FZD6, FGF13, OR56B1, RHAG, PTBP2, PARP15, NOL11, KRTAP9-8, KRTAP9-4, GALNT6, SLC25A27, CCDC82, OR56A5, STK35, UTP6, TSHZ1, QRSL1,
ATOH1, C1D, STX8, CWC15, RTN4IP1, TRAF3IP2, TGFBR2, OR1L6, DTX3L, MATR3, MED7, OR10A6, IQCC, CRISP1, PKD1L3, SLC46A1, USP25, ARHGEF7, GRHL2, GUK1, VPS45, IFIT2, FAM43B, ZIC1, CDK7,
LECT2, GTF2E2, UBTFL1, CFAP52, DYNAP, RNF185, TAF15, CYP39A1, TSPAN1, RAB36, SRPK2, SLC2A5, AKNA, STX11, CNNM1, FKBP7, FAM13B, SELE, SQOR, RFLNB, FYB1, TLCD4, ATP23, PRAMEF13, CFAP299,
IFNAR2-IL10RB, SPICP3, NGLY1, ENOX2, PKHD1L1, IFI44, LHFPL3, SERPINB13, RGSL1, PLRG1, HBE1, TBK1, ANXA3, SLC10A5, HEXIM2, KCNJ5, CPNE6, LTBP4, TNFRSF19, OR51B5, WBP11, ZMYM6, HBG2, H1-7, OR14L1,
CT45A8, FCER1G, ITCH, FAM151A, MCCC1, OR8J2, COX5A, TRMT112, CRCP, TP63, RHBDD2, HLA-DQA2, SIRPD, TAS2R20, OR5W2, RPS21, TRIM59, NREP, CLASRP, CDH15, AKNAD1, TPSB2, OTUB1, POLR3G, HOXD4,
RBCK1, TMEM207, TBC1D19, NAALADL2, LYG1, DDB2, CT55, ERICH5, CNTF, PCTP, ALDH1L1, WDR70, AGO3, PHYHD1, LDLRAD4, KCNJ15, LACTB, OR2H1, GRIK5, ATP6V1C1, TAS2R40, NMRK2, DNAH9, MEIOB, PPP6R3,
TRIM64C, SPINT2, AMPD1, AREG, PRDX5, GRM3, SNRNP70, ALDH8A1, FAM9B, RAD50, MPP7, SUMF2, ASS1, CYP27B1, ATG4D, CFLAR, NT5E, TIMMDC1, KIF24, COPG1, CBY1, PPT2, NAA15, CLCC1, PRKAB2,
FAM3C, NME2, KRCC1, UNC13B, CAPNS1, TMEM248, PCDHB9, LIPH, NIPSNAP3B, ZBTB5, ARID3B, IFNA8, IFT140, HABP2, EIF2AK1, PPP1R15A, ATP13A3, PEX5, PTPRA, PPP1R42, RERG, PPIL2, ZNF575, ZNF578, CENPC,
PPP2R1A, WDPCP, OSCP1, CCDC125, SPDYE17, GKN2, ADPRH, ZNF460, ZNF680, SOAT2, UGT2A1, KGD4, PDCD6IP, OR4A5, SPATA31C1, TUBGCP5, SUDS3, HEXD, CRAMP1, H2AL3, CAVIN4, ZNF723, MEIOC, OTULIN-DT, OR5BS1
